Organism: Homo sapiens
Source: miEAA, NPInter mature

microRNAs (24):
hsa-miR-106b-3p, hsa-miR-491-3p, hsa-miR-298, hsa-miR-148b-3p, hsa-miR-493-3p, hsa-miR-345-5p, hsa-miR-574-3p, hsa-miR-510-5p, hsa-miR-1324, hsa-miR-1244, hsa-miR-214-3p, hsa-miR-3174, hsa-miR-3144-3p, hsa-miR-296-3p, hsa-miR-1275, hsa-miR-3130-3p, hsa-miR-152-3p, hsa-miR-3166, hsa-miR-147a, hsa-miR-328-3p, hsa-miR-330-3p, hsa-miR-1912-3p, hsa-miR-24-2-5p, hsa-miR-508-3p

microRNA set: VPS28
